Organism: Homo sapiens
Source: Alliance of Genome Resources disease annotations
Evidence codes: IAGP association of genotype and phenotype

Associated genes (1):
- RAB3GAP1 (RAB3 GTPase activating protein catalytic subunit 1): implicated, IAGP

Disease: Warburg micro syndrome 1
A Warburg micro syndrome characterized by microcephaly, microphthalmia, microcornea, congenital cataracts, optic atrophy, cortical dysplasia, in particular corpus callosum hypoplasia, severely impaired intellectual development, spastic diplegia, and hypogonadism that has material basis in autosomal recessive inheritance of homozygous or compound heterozygous mutation in the RAB3GAP1 gene on chromosome 2q21.
Identifier: DOID:0110716
Synonyms: Micro Syndrome 1; WARBM1
Parent terms: is a Warburg micro syndrome
